Regulator: GZF1 (GDNF inducible zinc finger protein 1)
Species: Homo sapiens
Database: RegNetwork

Targets (1):
HOXA10
